Organism: Homo sapiens
Source: Harmonizome dataset GeneSigDB Published Gene Signatures
Set type: PubMedID
Association: gene-PubMedID associations by PubMedID of publication reporting gene signature
Measurement: association by data aggregation

Genes (42):
- ADAM28 (ADAM metallopeptidase domain 28)
- ANGPTL2 (angiopoietin like 2)
- ASB2 (ankyrin repeat and SOCS box containing 2)
- BMP5 (bone morphogenetic protein 5)
- C1S (complement C1s)
- CCR5 (C-C motif chemokine receptor 5)
- CHRNA3 (cholinergic receptor nicotinic alpha 3 subunit)
- CPE (carboxypeptidase E)
- CPM (carboxypeptidase M)
- DKK3 (dickkopf Wnt signaling pathway inhibitor 3)
- FJX1 (four-jointed box kinase 1)
- HSPB7 (heat shock protein family B (small) member 7)
- IFI16 (interferon gamma inducible protein 16)
- IFIT1 (interferon induced protein with tetratricopeptide repeats 1)
- IGFBP2 (insulin like growth factor binding protein 2)
- IGFBP4 (insulin like growth factor binding protein 4)
- ISG15 (ISG15 ubiquitin like modifier)
- ITPKB (inositol-trisphosphate 3-kinase B)
- KDR (kinase insert domain receptor)
- LCP1 (lymphocyte cytosolic protein 1)
- LCP2 (lymphocyte cytosolic protein 2)
- MAPK8IP1 (mitogen-activated protein kinase 8 interacting protein 1)
- MX1 (MX dynamin like GTPase 1)
- OARD1 (O-acyl-ADP-ribose deacylase 1)
- PDE1B (phosphodiesterase 1B)
- PDE7B (phosphodiesterase 7B)
- PDGFRA (platelet derived growth factor receptor alpha)
- PLPP3 (phospholipid phosphatase 3)
- PPP2R1B (protein phosphatase 2 scaffold subunit Abeta)
- PRELP (proline and arginine rich end leucine rich repeat protein)
- RAB31 (RAB31, member RAS oncogene family)
- RAB38 (RAB38, member RAS oncogene family)
- RELN (reelin)
- RPS6KA1 (ribosomal protein S6 kinase A1)
- S100A1 (S100 calcium binding protein A1)
- S100P (S100 calcium binding protein P)
- SF3A1 (splicing factor 3a subunit 1)
- SPON1 (spondin 1)
- SVIL (supervillin)
- TGFBI (transforming growth factor beta induced)
- THY1 (Thy-1 cell surface antigen)
- USP18 (ubiquitin specific peptidase 18)

Set: 15690055-TableS1
Study: PMID:15690055
Link: http://genesigdb.org/genesigdb/signaturedetail.jsp?signatureId=15690055-TableS1
